Organism: Rattus norvegicus
Source: Gene Ontology annotations
Aspect: molecular function
Evidence codes: IEA electronic annotation; ISO sequence orthology

Genes annotated directly (4):
- Kcnd3 (potassium voltage-gated channel subfamily D member 3): enables, ISO
- Kcne1 (potassium voltage-gated channel subfamily E regulatory subunit 1): contributes to, ISO
- Kcnj2 (potassium inwardly-rectifying channel, subfamily J, member 2): enables, IEA; ISO
- Kcnq1 (potassium voltage-gated channel subfamily Q member 1): enables, ISO

Further genes annotated to more specific terms (9):
- Kcna5 (potassium voltage-gated channel subfamily A member 5)
- Kcne2 (potassium voltage-gated channel subfamily E regulatory subunit 2)
- Kcne3 (potassium voltage-gated channel subfamily E regulatory subunit 3)
- Kcne4 (potassium voltage-gated channel subfamily E regulatory subunit 4)
- Kcne5 (potassium voltage-gated channel subfamily E regulatory subunit 5)
- Kcnh2 (potassium voltage-gated channel subfamily H member 2)
- Kcnj5 (potassium inwardly-rectifying channel, subfamily J, member 5)
- Kcnj8 (potassium inwardly-rectifying channel, subfamily J, member 8)
- Scn2b (sodium voltage-gated channel beta subunit 2)

GO term: voltage-gated potassium channel activity involved in cardiac muscle cell action potential repolarization
Enables the transmembrane transfer of a potassium ion by a voltage-gated channel through the plasma membrane of a cardiac muscle cell contributing to the repolarization phase of an action potential. A voltage-gated channel is a channel whose open state is dependent on the voltage across the membrane in which it is embedded.
Identifier: GO:0086008
Parent terms: is a voltage-gated potassium channel activity
Child terms with annotated genes: voltage-gated potassium channel activity involved in bundle of His cell action potential repolarization (1); voltage-gated potassium channel activity involved in atrial cardiac muscle cell action potential repolarization (3); voltage-gated potassium channel activity involved in SA node cell action potential repolarization (1); voltage-gated potassium channel activity involved in ventricular cardiac muscle cell action potential repolarization (10)
